endochondral bone morphogenesis
Macaca mulatta, Gene Ontology annotations

The process in which bones are generated and organized as a result of the conversion of initial cartilaginous anlage into bone.

Identifier: GO:0060350
Parent terms: is a bone morphogenesis
Child terms with annotated genes: endochondral ossification (9); cartilage development involved in endochondral bone morphogenesis (7)
Aspect: biological process
Evidence codes: ISS sequence or structural similarity

Genes annotated directly (2):
- BMPR1B (bone morphogenetic protein receptor type 1B): involved in, ISS
- BMPR2 (bone morphogenetic protein receptor type 2): involved in, ISS

Further genes annotated to more specific terms (15):
TMEM119, MMP13, ATF2, CER1, COL13A1, NPR2, FOXC1, INPPL1, SOX9, PHOSPHO1, NPPC, BMP4, DLX5, TRPV4, RARG
